Structure: T1 vertebral cartilage condensation
Species: Mus musculus
Database: Alliance of Genome Resources curated wild-type expression
Identifier: EMAPA:19358
Parent terms: is a thoracic vertebral cartilage condensation
Aspect: anatomical structure

Genes expressed here (12):
- Hoxa4 (homeobox A4): (TS20, RNA in situ) PMID:2576648
- Hoxa5 (homeobox A5): (TS20, RNA in situ) PMID:9603431; (TS20, RNA in situ) PMID:1976088; 1 more
- Hoxa6 (homeobox A6): (TS20, RNA in situ) PMID:2575552
- Hoxb3 (homeobox B3): (TS19, RNA in situ) PMID:8625838
- Hoxb4 (homeobox B4): (TS19, RNA in situ) PMID:8625838
- Hoxb5 (homeobox B5): (TS19, RNA in situ) PMID:8625838
- Hoxb6 (homeobox B6): (TS19, RNA in situ) PMID:8104549; (TS19, RNA in situ) PMID:8625838
- Hoxb8 (homeobox B8): (TS19, RNA in situ) PMID:7556914; (TS19, RNA in situ) PMID:8625838
- Hoxc5 (homeobox C5): (TS19, RNA in situ) PMID:8625838; (TS20, RNA in situ) PMID:1976088
- Hoxc6 (homeobox C6): (TS20, RNA in situ) PMID:7918106; (TS20, RNA in situ) PMID:9242489; 1 more
- Hoxd4 (homeobox D4): (TS19, RNA in situ) PMID:8625838; (TS20, RNA in situ) PMID:2898782
- Pax1 (paired box 1): (TS20, RNA in situ) PMID:8625838
